Structure: P3.p
Species: Caenorhabditis elegans
Database: Alliance of Genome Resources curated wild-type expression
Description: descendent cell of post-embryonic blast cell P3, posterior
Identifier: WBbt:0006891
Parent terms: is a post-embryonic cell
Child terms with annotated genes: P3.p male (3); P3.p hermaphrodite (62)

Genes expressed here (3):
- lin-12 (lin-12/Notch intracellular domain): (Nematoda Life Stage, expression assay) PMID:35966394
- lin-39 (Homeobox protein lin-39): (Nematoda Life Stage, in situ reporter) PMID:17466968
- nlp-26 (Neuropeptide-Like Protein): (L3 larva Ce, in situ reporter) PMID:32439759; (L2 larva Ce, in situ reporter) PMID:32439759

Further genes annotated to more specific terms (61):
- let-502 (Rho-associated protein kinase let-502)
- let-60 (Ras protein let-60)
- unc-62 (Homeobox protein unc-62)
- sur-5 (Acetoacetyl-CoA synthetase)
- ect-2 (Protein ECT2)
- lin-31 (Protein lin-31)
- dab-1 (PID domain-containing protein)
- lag-2 (Protein lag-2)
- plx-1 (Sema domain-containing protein)
- set-1 (Histone-lysine N-methyltransferase set-1;SET domain-containing protein)
- lip-1 (Dual specificity protein phosphatase lip-1)
- nhr-25 (Nuclear hormone receptor family member nhr-25)
- eps-8 (SAM domain-containing protein;SH3 domain-containing protein)
- set-16 (PHD-type domain-containing protein)
- lin-17 (Frizzled-4)
- trr-1 (Transcription-associated protein 1)
- lin-35 (Retinoblastoma-like protein homolog lin-35)
- gon-14 (HAT C-terminal dimerization domain-containing protein)
- cki-1 (Cyclin-dependent kinase inhibitor 1)
- sop-3 (Mediator complex subunit 1;Mediator of RNA polymerase II transcription subunit 1.1)
- apr-1 (Adenomatous polyposis coli protein;Adenomatous polyposis coli protein-related protein 1)
- pry-1 (Axin-like protein pry-1)
- cki-2 (Cyclin-dependent kinase inhibitor domain-containing protein)
- chw-1 (CHp/Wrch Rho-like protein homolog)
- ceh-20 (Homeobox protein ceh-20)
- smp-1 (Sema domain-containing protein;Semaphorin-1A)
- ref-2 (Zinc finger transcription factor ref-2)
- smo-1 (Small ubiquitin-related modifier)
- let-765 (Protein strawberry notch homolog)
- sel-2 (Putative neurobeachin homolog)
- sel-1 (S5 DRBM domain-containing protein)
- eor-2 (EOR-2)
- lin-36 (Protein lin-36)
- acds-10 (Acyl-CoA dehydrogenase family member 11)
- lin-53 (putative histone-binding protein lin-53)
- let-418 (Protein let-418)
- egl-18 (Putative transcription factor egl-18)
- vav-1 (Protein vav;Protein vav-1)
- daf-12 (Nuclear hormone receptor HR3;Nuclear hormone receptor family member daf-12)
- sur-2 (Mediator of RNA polymerase II transcription subunit 23)
- alx-1 (Apoptosis-linked gene 2-interacting protein X 1)
- set-2 (Histone-lysine N-methyltransferase set-2)
- sel-8 (Protein lag-3)
- lin-14 (Protein lin-14)
- bar-1 (Beta-catenin/armadillo-related protein 1)
- ddb-1 (DNA damage-binding protein 1)
- dpy-22 (Mediator of RNA polymerase II transcription subunit 12)
- puf-8 (PUM-HD domain-containing protein)
- dpl-1 (Transcription factor dpl-1)
- atg-4.1 (Cysteine protease atg-4.1)
- vrk-1 (Serine/threonine-protein kinase VRK1)
- lin-25 (Protein lin-25)
- eor-1 (C2H2-type domain-containing protein;Zinc finger protein)
- alg-1 (Protein argonaute-1)
- evl-20 (ADP-ribosylation factor-like protein 2)
- osm-11 (Notch ligand osm-11)
- sem-4 (Spalt-like protein sem-4)
- wdr-5.1 (WD repeat-containing protein wdr-5.1)
- let-23 (Receptor tyrosine-protein kinase let-23;receptor protein-tyrosine kinase)
- sem-5 (Sex muscle abnormal protein 5)
- mir-84 (ncRNA)
